Organism: Homo sapiens
Source: Harmonizome dataset GO Biological Process Annotations 2023
Set type: biological process
Association: gene-biological process associations from curated gene annotations
Measurement: association by literature curation

Genes (7):
- BLMH (bleomycin hydrolase)
- CBS (cystathionine beta-synthase)
- FMO1 (flavin containing dimethylaniline monoxygenase 1)
- MAT1A (methionine adenosyltransferase 1A)
- MPST (mercaptopyruvate sulfurtransferase)
- MTRR (5-methyltetrahydrofolate-homocysteine methyltransferase reductase)
- TST (thiosulfate sulfurtransferase)

Gene set: sulfur amino acid catabolic process
The chemical reactions and pathways resulting in the breakdown of amino acids containing sulfur, comprising cysteine, methionine and selenocysteine. (Gene Ontology, GO_0000098)
Link: http://amigo.geneontology.org/amigo/term/GO_0000098
